Disease: craniosynostosis 3
Species: Drosophila melanogaster
Database: Alliance of Genome Resources disease annotations
Description: A craniosynostosis that has material basis in heterozygous mutation in the TCF12 gene on chromosome 15q21.
Identifier: DOID:0061011
Synonyms: coronal craniosynostosis; CRS3; TCF12-RELATED CRANIOSYNOSTOSIS
Parent terms: is a autosomal dominant disease; is a craniosynostosis
Evidence codes: IEA electronic annotation

Associated genes (1):
- da (daughterless): implicated via orthology, IEA based on TCF12 (Hsa)
